Organism: Homo sapiens
Source: GenCC gene-disease validity submissions

Genes (1):
- TRNT1 (tRNA nucleotidyl transferase 1): definitive (autosomal recessive, ClinGen) PMID:25193871 PMID:26494905; strong (autosomal recessive, Labcorp Genetics (formerly Invitae)) PMID:25193871 PMID:25652405; strong (autosomal recessive, Laboratory for Molecular Medicine); supportive (autosomal recessive, Orphanet) PMID:25193871; 1 more

Disease: congenital sideroblastic anemia-B-cell immunodeficiency-periodic fever-developmental delay syndrome
Identifier: MONDO:0014487
